# Myeloperoxidase Measurement

Organism: Homo sapiens
Source: Harmonizome dataset DisGeNET Gene-Phenotype Associations
Set type: phenotype
Association: gene-phenotype associations curated from genetic association studies
Measurement: genetic association by data aggregation from genome-wide association and other genetic association studies

Genes (12):
ACKR1 ATP6V1B2 C2 CFH CYP21A2 MPO NOTCH4 PPM1E RNF43 SIRPB2 SMG8 TRIM37

Link: https://www.disgenet.org/browser/0/1/0/C2698399
